Organism: Homo sapiens
Source: DisGeNET, all sources
Class: Disease or Syndrome

Score below 0.1, mostly text-mined (27):
- WNT4 (Wnt family member 4)
- AMH (anti-Mullerian hormone)
- LHX1 (LIM homeobox 1)
- WNT9B (Wnt family member 9B)
- HNF1B (HNF1 homeobox B)
- AMHR2 (anti-Mullerian hormone receptor type 2)
- GALT (galactose-1-phosphate uridylyltransferase)
- HOXA10 (homeobox A10)
- HTC2 (hypertrichosis 2 (generalized, congenital))
- PRL (prolactin)
- CTNNB1 (catenin beta 1)
- DLG1 (discs large MAGUK scaffold protein 1)
- ESR1 (estrogen receptor 1)
- HOXC8 (homeobox C8)
- IGFBP1 (insulin like growth factor binding protein 1)
- LAMC1 (laminin subunit gamma 1)
- OXTR (oxytocin receptor)
- PBX1 (PBX homeobox 1)
- SHBG (sex hormone binding globulin)
- SHOX (SHOX homeobox)
- SMS (spermine synthase)
- WNT7A (Wnt family member 7A)
- PAX8 (paired box 8)
- GREB1L (GREB1 like retinoic acid receptor coactivator)
- SPZ1 (spermatogenic leucine zipper 1)
- RSS
- H19-ICR

Disease: Rokitansky Kuster Hauser syndrome
UMLS: C1698581
